Relations of Homo sapiens MTFMT in curated interaction databases, through Pathway Commons

MTFMT interacts with ACOT1 (BioGRID) [PMID 32877691]; ACOT2 (BioGRID) [PMID 32877691]; AFG3L2 (BioGRID) [PMID 32877691]; APP (BioGRID) [PMID 21244100, 21832049]; ARIH1 (BioGRID) [PMID 27565346]; BCS1L (BioGRID) [PMID 32877691]; DAP3 (BioGRID) [PMID 32877691]; DLST (BioGRID) [PMID 32877691]; ELAC2 (BioGRID) [PMID 32877691]; ELAVL1 (BioGRID) [PMID 19322201]; ERAL1 (BioGRID) [PMID 32877691]; ETFB (BioGRID) [PMID 32877691]; FASTKD2 (BioGRID) [PMID 32877691]; GATD3 (BioGRID) [PMID 27499296]; GLS (BioGRID) [PMID 32877691]; GRSF1 (BioGRID) [PMID 32877691]; IARS2 (BioGRID) [PMID 32877691]; INS (BioGRID) [PMID 32457219]; KGD4 (BioGRID) [PMID 32877691]; LETM1 (BioGRID) [PMID 32877691]; LRPPRC (BioGRID) [PMID 32877691]; MIX23 (BioGRID) [PMID 27499296]; MRM3 (BioGRID) [PMID 32877691]; MRPL12 (BioGRID) [PMID 32877691]; MRPL19 (BioGRID) [PMID 32877691].
MTFMT interacts with MRPL20 (BioGRID) [PMID 32877691]; MRPL21 (BioGRID) [PMID 32877691]; MRPL22 (BioGRID) [PMID 32877691]; MRPL24 (BioGRID) [PMID 32877691]; MRPL28 (BioGRID) [PMID 32877691]; MRPL3 (BioGRID) [PMID 32877691]; MRPL37 (BioGRID) [PMID 32877691]; MRPL4 (BioGRID) [PMID 32877691]; MRPL42 (BioGRID) [PMID 32877691]; MRPL44 (BioGRID) [PMID 32877691]; MRPL46 (BioGRID) [PMID 32877691]; MRPL49 (BioGRID) [PMID 32877691]; MRPL50 (BioGRID) [PMID 32877691]; MRPS10 (BioGRID) [PMID 32877691]; MRPS11 (BioGRID) [PMID 32877691]; MRPS14 (BioGRID) [PMID 32877691]; MRPS16 (BioGRID) [PMID 32877691]; MRPS17 (BioGRID) [PMID 32877691]; MRPS18B (BioGRID) [PMID 32877691]; MRPS2 (BioGRID) [PMID 32877691]; MRPS22 (BioGRID) [PMID 32877691]; MRPS23 (BioGRID) [PMID 32877691]; MRPS24 (BioGRID) [PMID 32877691]; MRPS25 (BioGRID) [PMID 32877691]; MRPS26 (BioGRID) [PMID 32877691].
MTFMT interacts with MRPS27 (BioGRID) [PMID 32877691]; MRPS28 (BioGRID) [PMID 32877691]; MRPS31 (BioGRID) [PMID 32877691]; MRPS33 (BioGRID) [PMID 32877691]; MRPS34 (BioGRID) [PMID 32877691]; MRPS35 (BioGRID) [PMID 32877691]; MRPS5 (BioGRID) [PMID 32877691]; MRPS6 (BioGRID) [PMID 32877691]; MRPS7 (BioGRID) [PMID 32877691]; MRPS9 (BioGRID) [PMID 32877691]; MTNAP1 (BioGRID) [PMID 32877691]; NDUFA2 (BioGRID) [PMID 32877691]; NDUFA5 (BioGRID) [PMID 32877691]; NDUFA6 (BioGRID) [PMID 32877691]; NDUFS1 (BioGRID) [PMID 32877691]; NDUFS2 (BioGRID) [PMID 32877691]; NDUFS3 (BioGRID) [PMID 32877691]; NDUFS6 (BioGRID) [PMID 32877691]; NDUFS8 (BioGRID) [PMID 32877691]; NDUFV1 (BioGRID) [PMID 32877691]; NDUFV2 (BioGRID) [PMID 32877691]; NDUFV3 (BioGRID) [PMID 32877691]; NFS1 (BioGRID) [PMID 32877691]; NME4 (BioGRID) [PMID 32877691]; OGDH (BioGRID) [PMID 32877691].
MTFMT interacts with PDHA1 (BioGRID) [PMID 32877691]; PRSS35 (BioGRID) [PMID 27499296]; PTCD3 (BioGRID) [PMID 32877691]; PYCR1 (BioGRID) [PMID 32877691]; PYCR2 (BioGRID) [PMID 32877691]; RAF1 (BioGRID) [PMID 36244648]; RAMP2 (BioGRID) [PMID 33961781]; SHMT2 (BioGRID) [PMID 32877691]; SLIRP (BioGRID) [PMID 32877691]; TACO1 (BioGRID) [PMID 32877691]; TIMM44 (BioGRID) [PMID 32877691]; TRMT10C (BioGRID) [PMID 32877691]; TRUB1 (IntAct/BioGRID) [PMID 28514442, 33961781]; TWNK (BioGRID) [PMID 32877691]; UNC45B (BioGRID) [PMID 33961781]; VARS2 (BioGRID) [PMID 32877691]; YARS2 (BioGRID) [PMID 33961781]; ZG16B (BioGRID) [PMID 33961781]; ZRANB1 (BioGRID) [PMID 35944360].